RNA polymerase complex
Homo sapiens, Gene Ontology annotations

Any complex that possesses RNA polymerase activity; generally comprises a catalytic subunit and one or more additional subunits.

Identifier: GO:0030880
Synonyms: multisubunit RNA polymerase
Parent terms: is a transferase complex, transferring phosphorus-containing groups; is a intracellular protein-containing complex
Child terms with annotated genes: DNA-directed RNA polymerase complex (113); RNA-directed RNA polymerase complex (4)
Aspect: cellular component
Evidence codes: IEA electronic annotation

Genes annotated directly (2):
- POLR2D (RNA polymerase II subunit D): part of, IEA
- CRCP (CGRP receptor component): part of, IEA

Further genes annotated to more specific terms (115):
- ATXN7 (ataxin 7)
- ATXN7L3 (ataxin 7 like 3)
- CCNH (cyclin H)
- CDC73 (cell division cycle 73)
- CDK7 (cyclin dependent kinase 7)
- CTR9 (CTR9 component of Paf1/RNA polymerase II complex)
- ENY2 (ENY2 transcription and export complex 2 subunit)
- ERCC2 (ERCC excision repair 2, TFIIH core complex helicase subunit)
- ERCC3 (ERCC excision repair 3, TFIIH core complex helicase subunit)
- GTF2A1 (general transcription factor IIA subunit 1)
- GTF2A1L (general transcription factor IIA subunit 1 like)
- GTF2A2 (general transcription factor IIA subunit 2)
- GTF2B (general transcription factor IIB)
- GTF2E1 (general transcription factor IIE subunit 1)
- GTF2E2 (general transcription factor IIE subunit 2)
- GTF2F1 (general transcription factor IIF subunit 1)
- GTF2F2 (general transcription factor IIF subunit 2)
- GTF2H1 (general transcription factor IIH subunit 1)
- GTF2H2 (general transcription factor IIH subunit 2)
- GTF2H2C (GTF2H2 family member C)
- GTF2H3 (general transcription factor IIH subunit 3)
- GTF2H4 (general transcription factor IIH subunit 4)
- GTF2H5 (general transcription factor IIH subunit 5)
- KAT2A (lysine acetyltransferase 2A)
- LEO1 (LEO1 component of Paf1/RNA polymerase II complex)
- LINC02218 (long independently transcribed non-coding RNA 2218)
- MCM3 (minichromosome maintenance complex component 3)
- MMS19 (MMS19 cytosolic iron-sulfur assembly component)
- MNAT1 (MNAT1 component of CDK activating kinase)
- MYZAP (myocardial zonula adherens protein)
- PAF1 (PAF1 component of Paf1/RNA polymerase II complex)
- PEX2 (peroxisomal biogenesis factor 2)
- POLA1 (DNA polymerase alpha 1, catalytic subunit)
- POLA2 (DNA polymerase alpha 2, accessory subunit)
- POLR1A (RNA polymerase I subunit A)
- POLR1B (RNA polymerase I subunit B)
- POLR1C (RNA polymerase I and III subunit C)
- POLR1D (RNA polymerase I and III subunit D)
- POLR1E (RNA polymerase I subunit E)
- POLR1F (RNA polymerase I subunit F)
- POLR1G (RNA polymerase I subunit G)
- POLR1H (RNA polymerase I subunit H)
- POLR2A (RNA polymerase II subunit A)
- POLR2B (RNA polymerase II subunit B)
- POLR2C (RNA polymerase II subunit C)
- POLR2E (RNA polymerase II, I and III subunit E)
- POLR2F (RNA polymerase II, I and III subunit F)
- POLR2G (RNA polymerase II subunit G)
- POLR2H (RNA polymerase II, I and III subunit H)
- POLR2I (RNA polymerase II subunit I)
- POLR2J (RNA polymerase II subunit J)
- POLR2J2 (RNA polymerase II subunit J2)
- POLR2J3 (RNA polymerase II subunit J3)
- POLR2K (RNA polymerase II, I and III subunit K)
- POLR2L (RNA polymerase II, I and III subunit L)
- POLR2M (RNA polymerase II subunit M)
- POLR3A (RNA polymerase III subunit A)
- POLR3B (RNA polymerase III subunit B)
- POLR3C (RNA polymerase III subunit C)
- POLR3D (RNA polymerase III subunit D)
- POLR3E (RNA polymerase III subunit E)
- POLR3F (RNA polymerase III subunit F)
- POLR3G (RNA polymerase III subunit G)
- POLR3GL (RNA polymerase III subunit GL)
- POLR3H (RNA polymerase III subunit H)
- POLR3K (RNA polymerase III subunit K)
- POLRMT (RNA polymerase mitochondrial)
- PRIM1 (DNA primase subunit 1)
- PRIM2 (DNA primase subunit 2)
- RMRP (RNA component of mitochondrial RNA processing endoribonuclease)
- RTF1 (RTF1 homolog, Paf1/RNA polymerase II complex component)
- SKIC8 (SKI8 subunit of superkiller complex)
- SUPT3H (SPT3 homolog, SAGA and STAGA complex component)
- TADA3 (transcriptional adaptor 3)
- TAF1 (TATA-box binding protein associated factor 1)
- TAF10 (TATA-box binding protein associated factor 10)
- TAF11 (TATA-box binding protein associated factor 11)
- TAF11L10 (TATA-box binding protein associated factor 11 like 10)
- TAF11L11 (TATA-box binding protein associated factor 11 like 11)
- TAF11L12 (TATA-box binding protein associated factor 11 like 12)
- TAF11L13 (TATA-box binding protein associated factor 11 like 13)
- TAF11L14 (TATA-box binding protein associated factor 11 like 14)
- TAF11L2 (TATA-box binding protein associated factor 11 like 2)
- TAF11L3 (TATA-box binding protein associated factor 11 like 3)
- TAF11L4 (TATA-box binding protein associated factor 11 like 4)
- TAF11L5 (TATA-box binding protein associated factor 11 like 5)
- TAF11L6 (TATA-box binding protein associated factor 11 like 6)
- TAF11L7 (TATA-box binding protein associated factor 11 like 7)
- TAF11L8 (TATA-box binding protein associated factor 11 like 8)
- TAF11L9 (TATA-box binding protein associated factor 11 like 9)
- TAF12 (TATA-box binding protein associated factor 12)
- TAF13 (TATA-box binding protein associated factor 13)
- TAF1L (TATA-box binding protein associated factor 1 like)
- TAF2 (TATA-box binding protein associated factor 2)
- TAF3 (TATA-box binding protein associated factor 3)
- TAF4 (TATA-box binding protein associated factor 4)
- TAF4B (TATA-box binding protein associated factor 4b)
- TAF5 (TATA-box binding protein associated factor 5)
- TAF5L (TATA-box binding protein associated factor 5 like)
- TAF6 (TATA-box binding protein associated factor 6)
- TAF6L (TATA-box binding protein associated factor 6 like)
- TAF7 (TATA-box binding protein associated factor 7)
- TAF7L (TATA-box binding protein associated factor 7 like)
- TAF8 (TATA-box binding protein associated factor 8)
- TAF9 (TATA-box binding protein associated factor 9)
- TAF9B (TATA-box binding protein associated factor 9b)
- TBP (TATA-box binding protein)
- TBPL1 (TATA-box binding protein like 1)
- TCEA1 (transcription elongation factor A1)
- TENT2 (terminal nucleotidyltransferase 2)
- TERT (telomerase reverse transcriptase)
- TRRAP (transformation/transcription domain associated protein)
- TUFT1 (tuftelin 1)
- USP22 (ubiquitin specific peptidase 22)
- ZNFX1 (zinc finger NFX1-type containing 1)
